Gene set: pharmacological
Species: Homo sapiens
Database: Harmonizome dataset Phosphosite Textmining Biological Term Annotations
Set type: biological term
Association: protein-biological term associations by occurrence of biological term in abstracts of publications describing phosphosite on protein
Measurement: association by text-mining

Genes (260):
GABRA1, NOS3, MET, PTK2, GSK3B, MERTK, PPP1R1A, YWHAZ, PTEN, RASGRP3, SPRY2, BRSK1, SHC3, MYH9, MIP, PTRH2, CRMP1, ACACA, PTPN11, MCL1, MAP2K1, NCOA2, CSF2RB, CAMK2B, BCL2L1,
MDM4, P2RY4, PTPN3, PIK3CG, GRIK2, MAPK9, EIF4E, RBSN, PLCG2, METTL1, ADCY2, NTRK1, SYK, PLCG1, CAMK1, TRPV1, CSNK1E, CHUK, ATXN3, SGK1, LEPR, TP53, SNCAIP, AQP2, PRKAA1,
EZR, NR3C1, IRS1, DUSP5, EIF2AK2, FOXO3, PLD1, PRKAA2, PPP2CA, FYN, CAV1, MAP1B, ETS1, APC, AKT1, OPTN, TFAP2A, PAK2, SIRT1, NBN, PPP1R12A, SCN8A, EIF2S1, ATF2, STXBP1,
DNM1, MAPK3, CORO1B, DPYSL2, SLC9A1, ERBB2, LCK, ADRB2, ROR2, KCNC1, ELK1, DNM1L, CAMK2D, KCNK2, GSK3A, MMP14, NTRK2, IQGAP1, GYS1, CREB1, STAT1, CDK2, RPS6, EIF2AK3, EIF4G3,
AKT3, WAS, JUNB, STK11, PML, L1CAM, KCNJ13, PTK2B, PAH, NUMA1, PIP4K2A, SIK2, RYR2, EZH2, NFAT5, CDC25C, JUN, ITPR1, ARHGDIB, DCX, ACACB, ATF1, MKNK1, RET, PRKCQ,
CRTC2, CAMK2A, PAK1, PSMB4, STAT3, CERT1, MAP3K7, PRKD1, JAK2, PIN1, CTNNB1, WNK1, MTOR, RUNX2, BAD, FOXG1, FGFR1, MDM2, H3C1, PRKCH, PITPNB, MAPK1, HDAC7, SNAP25, KCNJ11,
SLC12A4, NR1I2, HNRNPK, KCNE3, FLRT1, ARHGEF7, KCNN4, SRC, TP63, ITGB3, OSBP, MAPT, NPHS1, RPS6KB1, STAT5A, PTPN1, PDPK1, ZAP70, MBP, RELA, LIMA1, GJA1, SP1, CDK1, CEBPB,
EGFR, CFL1, PA2G4, FOSL1, SLC12A5, EIF4B, PPP1R1B, CPEB1, MYL12B, MAPK14, WBP2, EIF4EBP1, PRKCZ, GCH1, DNPH1, CALD1, CCKBR, FOXO1, RB1, PRKACA, RIGI, NCF1, STAT6, GABRG2, FLT3,
MUC1, RPS6KA5, DRD1, ADAM17, EEA1, HAVCR2, IKBKB, RHOU, CRYAB, GLI1, GRM1, MAP2K2, GRIN2B, BORA, ATXN1, PLK1, VASP, TRPM8, CEBPA, DPYSL3, MAPK8, IGF1R, DCK, ALOX5, IRF3,
SHC1, PLA2G4A, STMN3, CDKN1B, PLN, DGKA, APP, MCTS1, RELB, STAR, RPTOR, TNNT2, RPS6KA1, EP300, ANXA1, PRKCG, PSMC5, ATM, TH, PXN, NFKBIA, GRIA1, SOS1, ERBB3, MME,
AQP1, TFEB, TLE1, KIT, SYN1, PPP1R2, PIK3R1, PRKCD, RAF1, ARHGAP35
